NA, Multiple tissues
Mus musculus, singleCellBase

Subtypes: TM cells; TE cells
Papers: Landscape of Exhausted Virus-Specific CD8 T Cells in Chronic LCMV Infection
Tissue: Multiple tissues

Markers, PMID 32846135 (2):
Slamf6 Tcf1

Markers, PMID 32846135 (1):
- Cx3cr1 (C-X3-C motif chemokine receptor 1)
